decreased blood oxygen saturation level
Rattus norvegicus, Rat Genome Database, Mammalian Phenotype annotations

a reduction in the amount of oxygen bound to hemoglobin in the blood expressed as a percentage of the maximal binding capacity

Identifier: MP:0031068
Synonyms: low blood oxygen saturation level; reduced blood oxygen saturation level
Parent terms: is a abnormal blood oxygen saturation level

Genes whose perturbation gives this phenotype (1):
- Tardbp (TAR DNA binding protein): PMID:27793099
